MXD3
Homo sapiens, Enrichr library BioPlex 2017

Set type: proteins that physically interact with the named protein or belong to its complex
Resource: http://bioplex.hms.harvard.edu/

Genes (22):
ARID4B ASPM BRMS1 BRMS1L CENPB EDEM2 ING2 KIF20B MAX MNT MXI1 NUP62CL RCOR3 SAP130 SAP30 SAP30L SIN3A SUDS3 TFIP11 TSPYL2 TXNDC11 ZMYM3
